Organism: Homo sapiens
Source: miEAA, NPInter mature

microRNAs (16):
- hsa-miR-378b
- hsa-miR-92a-1-5p
- hsa-miR-378d
- hsa-miR-378f
- hsa-miR-422a
- hsa-miR-378i
- hsa-miR-25-3p
- hsa-miR-370-3p
- hsa-miR-378a-5p
- hsa-miR-6893-3p
- hsa-miR-378c
- hsa-miR-92b-3p
- hsa-miR-378h
- hsa-miR-501-3p
- hsa-miR-502-5p
- hsa-miR-378e

microRNA set: NONHSAG004987
